Phenotype: normal rate of actin filament-based movement
Species: Schizosaccharomyces pombe
Database: PomBase single-locus phenotype annotations
Description: A cellular process phenotype observed in the vegetative growth phase of the life cycle in which the rate, or speed, of actin filament-based movement is normal (i.e. indistinguishable from wild type). Actin filament-based movement is the movement of organelles or other particles along actin filaments, or sliding of actin filaments past each other, mediated by motor proteins.
Identifier: FYPO:0005899
Synonyms: normal rate of actin filament-based movement during vegetative growth
Parent terms: is a normal actin cytoskeleton organization

Genes whose perturbation gives this phenotype (2):
- myo2 (myosin II heavy chain myo2): myo2-S1444D (amino_acid_mutation, Not assayed or wild type, microscopy) PMID:19570908; myo2-S1444A (amino_acid_mutation, Not assayed or wild type, microscopy) PMID:19570908
- rlc1 (myosin II regulatory light chain Rlc1): rlc1-N1delta (partial_amino_acid_deletion, Not assayed or wild type, microscopy) PMID:19570908; rlc1-DD (amino_acid_mutation, Not assayed or wild type, microscopy) PMID:19570908
